Relations of Homo sapiens DSC3 in MSigDB transcription factor motif sets, through Pathway Commons

DSC3 has its expression controlled by JUN; NKX2-1.